Organism: Homo sapiens
Source: Harmonizome
Chemical-gene interactions curated from literature

## benzo(a)pyrene-DNA adduct
Genes: BRCA1, CYB5A, CYP1A1, CYP1B1, EPHX1, POR

## lauroyl-coenzyme A
Genes: GSTA1, HSDL2, PECR

## beta-methylcholine
Genes: MAPK1, MAPK3, SRC

## 11,12-epoxy-5,8,14-eicosatrienoic acid
Genes: AKT1, CASP3, CD82, EGFR, EPHX2, NME1

## N-benzyl-N-ethyl-2-(7,8-dihydro-7-methyl-8-oxo-2-phenyl-9H-purin-9-yl)acetamide
Genes: TSPO

## glucose tolerance factor
Genes: AKT1

## 2-nitrophenylacetic acid
Genes: CES1, CES2

## (2E,4E,6E,10E)-3,7,11,15-tetramethyl-2,4,6,10,14-hexadecapentaenoic acid
Genes: BIRC3, CCND1, CCND2, NFKBIA, PCNA, XIAP

## mepenzolic acid
Genes: SLC22A2

## very low density lipoprotein triglyceride
Triglycerides which are contained in very low density lipoproteins (VLDL). (Chemical Entities of Biological Interest Ontology, CHEBI_47776)
Genes: LPL, SIRT7, TNF

## S-(2,4-dinitrophenyl)glutathione
A Glu-Cys-Gly tripeptide glutathione conjugate containing a 2,4-dinitrophenyl substituent on the S of Cys. (Chemical Entities of Biological Interest Ontology, CHEBI_8927)
Genes: ABCC1, ABCC2, ABCC4

## 2-phenylcyclopropanecarboxylic acid
Genes: ADAMTS5

## Glycodeoxycholic Acid
A bile acid glycine conjugate of deoxycholic acid. (Chemical Entities of Biological Interest Ontology, CHEBI_27471)
Genes: ABCC1, CASP3, NR1H4

## 3-methylbenzyl alcohol
A methylbenzyl alcohol that has formula C8H10O. (Chemical Entities of Biological Interest Ontology, CHEBI_27995)
Genes: CYP4B1

## 5-((5-fluoro-2-oxo-1,2-dihydro-3H-indol-3-ylidene)methyl)-N-(2-hydroxy-3-morpholin-4-ylpropyl)-2,4-dimethyl-1H-pyrrole-3-carboxamide
Genes: CCND2, CCND3, FLT3, RB1

## Pipemidic Acid
A pyridopyrimidine that is 5-oxo-5,8-dihydropyrido[2,3-d]pyrimidine-6-carboxylic acid substituted at position 2 by a piperazin-1-yl group and at position 8 by an ethyl group. Used for treatment of gastrointestinal, biliary, and urinary infections. (Chemical Entities of Biological Interest Ontology, CHEBI_75250)
Genes: ABCC4

## 2-oxothiazolidine-4-carboxylic acid
Genes: GSTP1, MGMT

## N-(4-tert-butylphenyl)-4-(3-chloropyridin-2-yl)tetrahydropyrazine-1(2H)-carboxamide
Genes: CALCA, TRPM8, TRPV1

## GW 9578
Genes: PPARA

## 6 beta-hydroxycortisol
Genes: CYP3A4

## Lipid A
The glycolipid moiety of bacterial lipopolysaccharide. (Chemical Entities of Biological Interest Ontology, CHEBI_47040)
Genes: CXCL8, IFNG, IL12A, IL12B

## N-(n-butyl)-(bis-fluorophenyl)methoxytropane
Genes: KCNH2

## 2-methyl-c-5-(4-(5-methyl-2-(4-methylphenyl)-4-oxazolyl)butyl)-1,3-dioxane-r-2-carboxylic acid
Genes: PPARA, PPARD, PPARG

## cyclohexyl-(2-(3,5-dimethylpyrazol-1-yl)-6-methylpyrimidin-4-yl)amine
Genes: KCNN2, KCNN3

## coproporphyrinogen III
A coproporphyrinogen that has formula C36H44N4O8. (Chemical Entities of Biological Interest Ontology, CHEBI_15439)
Genes: CPOX

## monophosphoryl lipid A
Genes: TNF

## 5,6-epoxy-8,11,14-eicosatrienoic acid
Genes: EPHX2

## Hydroxyeicosatetraenoic Acids
Any monohydroxylated icosanoid having four double bonds. (Chemical Entities of Biological Interest Ontology, CHEBI_36275)
Genes: ALOX5, IL4, LTB4R2, TRPV1

## ethyl(E,E,E)-7-(2-n-propoxy-5,5,8,8-tetramethyl-5,6,7,8-tetrahydro-naphthalen-3-yl)-6-fluorp-3-methylocta-2,4,6-trienoate
Genes: PPARA, PPARD, PPARG, RXRA

## 7-methoxy-N-((6-(3-methylisothiazol-5-yl)-(1,2,4)triazolo(4,3-b)pyridazin-3-yl)methyl)-1,5-naphthyridin-4-amine
Genes: CYP1A2, CYP2D6, CYP3A4


Collection: CTD Gene-Chemical Interactions
